# Positive Regulation of Hydrolase Activity (GO:0051345)

Organism: Homo sapiens
Source: Enrichr library GO Biological Process 2026
Set type: genes annotated to a Gene Ontology biological process
Resource: http://www.geneontology.org/

Genes (68):
- ADCYAP1 (adenylate cyclase activating polypeptide 1)
- ALS2 (alsin Rho guanine nucleotide exchange factor ALS2)
- ARAP1 (ArfGAP with RhoGAP domain, ankyrin repeat and PH domain 1)
- ARHGAP11A (Rho GTPase activating protein 11A)
- ARHGAP11B (Rho GTPase activating protein 11B)
- ASAP3 (ArfGAP with SH3 domain, ankyrin repeat and PH domain 3)
- BCAR3 (BCAR3 adaptor protein, NSP family member)
- BMP2 (bone morphogenetic protein 2)
- CHP2 (calcineurin like EF-hand protein 2)
- DAB2IP (DAB2 interacting protein)
- DOCK10 (dedicator of cytokinesis 10)
- DOCK11 (dedicator of cytokinesis 11)
- DOCK8 (dedicator of cytokinesis 8)
- DOCK9 (dedicator of cytokinesis 9)
- ECT2 (epithelial cell transforming 2)
- EVI5 (ecotropic viral integration site 5)
- EVI5L (ecotropic viral integration site 5 like)
- EZH2 (enhancer of zeste 2 polycomb repressive complex 2 subunit)
- ITGA6 (integrin subunit alpha 6)
- ITGB1 (integrin subunit beta 1)
- MMUT (methylmalonyl-CoA mutase)
- MTMR9 (myotubularin related protein 9)
- NDEL1 (nudE neurodevelopment protein 1 like 1)
- NET1 (neuroepithelial cell transforming 1)
- NF1 (neurofibromin 1)
- NTRK1 (neurotrophic receptor tyrosine kinase 1)
- ODAM (odontogenic, ameloblast associated)
- PLIN5 (perilipin 5)
- PLXNB1 (plexin B1)
- PRSS22 (serine protease 22)
- PRTN3 (proteinase 3)
- RAB11FIP2 (RAB11 family interacting protein 2)
- RACK1 (receptor for activated C kinase 1)
- RALBP1 (ralA binding protein 1)
- RAP1A (RAP1A, member of RAS oncogene family)
- RAP1GAP (RAP1 GTPase activating protein)
- RAPGEF1 (Rap guanine nucleotide exchange factor 1)
- RAPGEF2 (Rap guanine nucleotide exchange factor 2)
- RAPGEF3 (Rap guanine nucleotide exchange factor 3)
- RASGRP2 (RAS guanyl releasing protein 2)
- RCN3 (reticulocalbin 3)
- RGP1 (RGP1 partner of RAB6A GEF complex)
- RGS1 (regulator of G protein signaling 1)
- RGS10 (regulator of G protein signaling 10)
- RGS16 (regulator of G protein signaling 16)
- RGS6 (regulator of G protein signaling 6)
- RGS7 (regulator of G protein signaling 7)
- RGS8 (regulator of G protein signaling 8)
- RHOA (ras homolog family member A)
- RHOC (ras homolog family member C)
- RIC1 (RIC1 partner of RAB6A GEF complex)
- RTN4R (reticulon 4 receptor)
- S100A10 (S100 calcium binding protein A10)
- SEMA4D (semaphorin 4D)
- SGSM3 (small G protein signaling modulator 3)
- SH3BP1 (SH3 domain binding protein 1)
- SNX13 (sorting nexin 13)
- SNX18 (sorting nexin 18)
- SNX9 (sorting nexin 9)
- SRGAP2 (SLIT-ROBO Rho GTPase activating protein 2)
- TBC1D2 (TBC1 domain family member 2)
- TBC1D20 (TBC1 domain family member 20)
- TBC1D30 (TBC1 domain family member 30)
- TBC1D7 (TBC1 domain family member 7)
- THY1 (Thy-1 cell surface antigen)
- USP17L2 (ubiquitin specific peptidase 17 like family member 2)
- USP6NL (USP6 N-terminal like)
- ZC3H15 (zinc finger CCCH-type containing 15)
